# organism

Organism: Drosophila melanogaster
Source: FlyBase phenotype annotations (phenotypic class, or the anatomical structure affected)
Further genes annotated only to more specific terms: 5153

An individual member of the species Drosophila melanogaster.

Genes whose perturbation gives this phenotype (10):
- alphaTub67C (alpha-Tubulin at 67C): αTub67C<kav-21g> (cleavage stage) PMID:19622631
- Apc2 (Adenomatous polyposis coli 2): Apc2<g10> (embryonic stage 4) PMID:21486956
- bcd (bicoid): bcd<ΔK50-57.Venus> (embryonic cycle 12, maternal effect) PMID:20699297; bcd<Venus> (embryonic cycle 12, maternal effect) PMID:20699297
- l(3)72De (lethal (3) 72De): l(3)72De<3A1> (second instar larval stage); l(3)72De<3A1> (first instar larval stage); l(3)72De<1A7> (first instar larval stage); 1 more
- l(3)72Di (lethal (3) 72Di): l(3)72Di<1A16> (P-stage); l(3)72Di<4B5> (P-stage)
- RYBP (Ring and YY1 Binding Protein): RYBP<KG08683> (embryonic stage) PMID:18562658
- Sec61alpha (Sec61 alpha subunit): Sec61α<1> (dorsal closure stage) PMID:20112345
- shg (shotgun): shg<k03401> (embryonic stage) PMID:21518790
- sqh (spaghetti squash): sqh<1> (embryonic stage) PMID:21518790
- sro (shroud): sro<unspecified> (dorsal closure stage) PMID:12676319

Identifier: FBbt:00000001
Parent terms: is a multicellular structure
Child terms with annotated genes: tagma (3319); embryo (1109); larva (2322); prepupa (22); pupa (80); adult (3777); organ system (4738); pharate adult (1); male organism (713); female organism (1027); midline (1)
